Solenopsis nigella gensterblumi: curated Gene Ontology annotations
Source: UniProt-GOA
Evidence codes: ISS sequence or structural similarity

social behavior (biological process, GO:0035176)
- Gp-9 (Pheromone-binding protein Gp-9): involved in, ISS

extracellular region (cellular component, GO:0005576)
- Gp-9: located in, ISS
